Organism: Xenopus laevis
Source: Alliance of Genome Resources disease annotations
Evidence codes: IEA electronic annotation

Associated genes (2):
- cdh2.L (cadherin 2 L homeolog): implicated via orthology, IEA based on CDH2 (Hsa)
- cdh2.S (cadherin 2 S homeolog): implicated via orthology, IEA based on CDH2 (Hsa)

Disease: arrhythmogenic right ventricular dysplasia 14
An arrhythmogenic right ventricular dysplasia that characterized by palpitations, chest pain, and presyncope and that has material basis in heterozygous mutation in the CDH2 gene on chromosome 18q12.
Identifier: DOID:0080959
Synonyms: arrhythmogenic right ventricular cardiomyopathy 14; ARVC14; ARVD14; familial arrhythmogenic right ventricular dysplasia 14
Parent terms: is a arrhythmogenic right ventricular cardiomyopathy; is a autosomal dominant disease
